Phenotype: skeletal muscle interstitial fibrosis
Species: Mus musculus
Database: Mouse Genome Informatics, Mammalian Phenotype annotations of single-gene genotypes
Description: formation of fibrous tissue within the interstices of skeletal muscle as a result of repair or a reactive process
Identifier: MP:0003851
Parent terms: is a skeletal muscle fibrosis

Genes whose perturbation gives this phenotype (7):
- Col6a3 (collagen, type VI, alpha 3): Col6a3<tm1Chu>/Col6a3<tm1Chu> PMID:23564457
- Ighmbp2 (immunoglobulin mu DNA binding protein 2): Ighmbp2<nmd-2J>/Ighmbp2<nmd-2J> PMID:15069027
- Lama2 (laminin, alpha 2): Lama2<dy>/Lama2<dy> PMID:18430779; Lama2<dy>/Lama2<dy> PMID:12044978
- Mbnl2 (muscleblind like splicing factor 2): Mbnl2<Gt(RRK149)Byg>/Mbnl2<Gt(RRK149)Byg> PMID:18213585
- Mmp14 (matrix metallopeptidase 14 (membrane-inserted)): Mmp14<tm1Ski>/Mmp14<tm1Ski> PMID:16926191
- Sgcg (sarcoglycan, gamma (dystrophin-associated glycoprotein)): Sgcg<tm1Oza>/Sgcg<tm1Oza> PMID:12609501
- Syt7 (synaptotagmin VII): Syt7<tm1Nan>/Syt7<tm1Nan> PMID:12925704
